GO term: regulation of calcium-mediated signaling
Species: Xenopus laevis
Database: Gene Ontology annotations
Description: Any process that modulates the frequency, rate or extent of calcium-mediated signaling, the process in which a cell uses calcium ions to convert an extracellular signal into a response.
Identifier: GO:0050848
Synonyms: regulation of calcium-mediated signalling
Parent terms: is a regulation of intracellular signal transduction
Regulates: regulates calcium-mediated signaling
Aspect: biological process
Evidence codes: ISS sequence or structural similarity

Genes annotated directly (1):
- rgn.L (regucalcin L homeolog): acts upstream of or within, ISS
